Organism: Homo sapiens
Source: Harmonizome dataset GO Cellular Component Annotations 2015
Set type: cellular component

Genes (50):
- FXR2 (FMR1 autosomal homolog 2)
- RPL10 (ribosomal protein L10)
- RPL10A (ribosomal protein L10a)
- RPL10L (ribosomal protein L10 like)
- RPL11 (ribosomal protein L11)
- RPL12 (ribosomal protein L12)
- RPL13 (ribosomal protein L13)
- RPL13A (ribosomal protein L13a)
- RPL14 (ribosomal protein L14)
- RPL15 (ribosomal protein L15)
- RPL18 (ribosomal protein L18)
- RPL18A (ribosomal protein L18a)
- RPL19 (ribosomal protein L19)
- RPL21 (ribosomal protein L21)
- RPL22 (ribosomal protein L22)
- RPL23 (ribosomal protein L23)
- RPL23A (ribosomal protein L23a)
- RPL24 (ribosomal protein L24)
- RPL26 (ribosomal protein L26)
- RPL27 (ribosomal protein L27)
- RPL27A (ribosomal protein L27a)
- RPL28 (ribosomal protein L28)
- RPL29 (ribosomal protein L29)
- RPL3 (ribosomal protein L3)
- RPL30 (ribosomal protein L30)
- RPL31 (ribosomal protein L31)
- RPL32 (ribosomal protein L32)
- RPL34 (ribosomal protein L34)
- RPL35 (ribosomal protein L35)
- RPL35A (ribosomal protein L35a)
- RPL36 (ribosomal protein L36)
- RPL36A (ribosomal protein L36a)
- RPL36AL (ribosomal protein L36a like)
- RPL37 (ribosomal protein L37)
- RPL37A (ribosomal protein L37a)
- RPL38 (ribosomal protein L38)
- RPL39 (ribosomal protein L39)
- RPL39L (ribosomal protein L39 like)
- RPL3L (ribosomal protein L3 like)
- RPL4 (ribosomal protein L4)
- RPL41 (ribosomal protein L41)
- RPL5 (ribosomal protein L5)
- RPL6 (ribosomal protein L6)
- RPL7 (ribosomal protein L7)
- RPL7A (ribosomal protein L7a)
- RPL8 (ribosomal protein L8)
- RPL9 (ribosomal protein L9)
- RPLP0 (ribosomal protein lateral stalk subunit P0)
- RPLP1 (ribosomal protein lateral stalk subunit P1)
- RPLP2 (ribosomal protein lateral stalk subunit P2)

Gene list: cytosolic large ribosomal subunit
The large subunit of a ribosome located in the cytosol. (Gene Ontology, GO_0022625)
Link: http://amigo.geneontology.org/amigo/term/GO:0022625
